Xylanibacter ruminicola: curated Gene Ontology annotations
Source: UniProt-GOA
Evidence codes: IMP mutant phenotype; ISS sequence or structural similarity

L-glutamate biosynthetic process (biological process, GO:0097054)
- gdhA (NAD(P)-specific glutamate dehydrogenase): involved in, IMP PMID:8837439

cytoplasm (cellular component, GO:0005737)
- gdhA: located in, ISS

L-glutamate dehydrogenase [NAD(P)+] activity (molecular function, GO:0004353)
- gdhA: enables, IMP PMID:8837439
